atrioventricular valve morphogenesis
Bos taurus, Gene Ontology annotations

The process in which the structure of the atrioventricular valve is generated and organized.

Identifier: GO:0003181
Synonyms: AV valve morphogenesis
Parent terms: is a heart valve morphogenesis; part of atrioventricular valve development
Child terms with annotated genes: mitral valve morphogenesis (6); tricuspid valve morphogenesis (2); atrioventricular valve formation (2)
Aspect: biological process
Evidence codes: IEA electronic annotation

Genes annotated directly (3):
- NOTCH1 (notch receptor 1): involved in, IEA
- SLIT3 (slit guidance ligand 3): involved in, IEA
- HEYL (hes related family bHLH transcription factor with YRPW motif like): involved in, IEA

Further genes annotated to more specific terms (6):
- ADAMTS19 (ADAM metallopeptidase with thrombospondin type 1 motif 19)
- BMPR2 (bone morphogenetic protein receptor type 2)
- DCHS1 (dachsous cadherin-related 1)
- EFNA1 (ephrin A1)
- GATA4 (GATA binding protein 4)
- TWIST1 (twist family bHLH transcription factor 1)
